# gamma-aminobutyric acid signaling pathway (GO:0007214)

Organism: Rattus norvegicus
Source: miEAA, GO Annotations indirect mature

microRNAs (7):
rno-let-7d-5p, rno-miR-10b-5p, rno-miR-124-3p, rno-miR-134-5p, rno-miR-206-3p, rno-miR-30e-5p, rno-miR-376b-5p
